Compounds and their targets, Probes & Drugs
Organism: Homo sapiens
Each line gives the genes, then the name.

ADRB2 -> PD133043
ADRB2 -> PD133052
ADRB2 -> PD133053
ADRB2 -> PD133290
ADRB2 (activator; covalent) -> PD194150
ADRB2 (agonist) -> PROCATEROL
ADRB2 (agonist) -> ETAFEDRINE
ADRB2 (agonist) -> APD-209
ADRB2 (agonist) -> PICUMETEROL
ADRB2 (agonist, antagonist, modulator; biochemical pActivity 8.43; cellular pActivity 8.78; drug target); CHRM2 (antagonist; biochemical pActivity 8.85; cellular pActivity 6.01; drug target); CHRM3 (antagonist; biochemical pActivity 8.89; cellular pActivity 8.7) -> BATEFENTEROL
ADRB2 (agonist; biochemical pActivity 10.0; cellular pActivity 10.0); ADRB1 (agonist; biochemical pActivity 9.22; cellular pActivity 9.22) -> BI-167107
ADRB2 (agonist; biochemical pActivity 5.0); ADRB1 (agonist; biochemical pActivity 4.95); ADRB3 (agonist; biochemical pActivity 8.23; cellular pActivity 7.65; drug target) -> MIRABEGRON
ADRB2 (agonist; biochemical pActivity 5.9; cellular pActivity 5.85); ADRB1 (agonist; biochemical pActivity 5.4; cellular pActivity 5.9); ADRB3 (agonist; biochemical pActivity 8.55; cellular pActivity 8.4; drug target) -> SOLABEGRON
ADRB2 (agonist; biochemical pActivity 8.74; cellular pActivity 8.86) -> ZINTEROL
ADRB2 (agonist; biochemical pActivity 9.12; cellular pActivity 8.5; drug target) -> CARMOTEROL
ADRB2 (agonist; biochemical pActivity 9.6; drug target); CHRM3 (antagonist; biochemical pActivity 8.8; drug target) -> NAVAFENTEROL
ADRB2 (agonist; cellular pActivity 9.59; drug target) -> PF-00610355
ADRB2 (agonist; drug target) -> REPROTEROL
ADRB2 (agonist; drug target) -> rimiterol
ADRB2 (agonist; drug target) -> BEDORADRINE
ADRB2 (agonist; drug target) -> VILANTEROL .ALPHA.-PHENYL CINNAMATE
ADRB2 (agonist; drug target); ADRB1 (agonist) -> PIRBUTEROL
ADRB2 (agonist; drug target); ADRB1 (modulator) -> PROTOKYLOL
ADRB2 (agonist; drug target); ADRB3 (modulator) -> BITOLTEROL
ADRB2 (allosteric modulator; cellular pActivity 5.5) -> compound 6 [PMID: 29769246]
ADRB2 (antagonist; biochemical pActivity 10.1) -> Dihydroalprenolol,(+/-)
ADRB2 (antagonist; biochemical pActivity 5.2; cellular pActivity 5.29); ADRB3 (cellular pActivity 5.0); ADRB1 (antagonist; biochemical pActivity 8.35; cellular pActivity 8.64) -> LK 204-545
ADRB2 (biochemical pActivity 4.31); ADRB1 (biochemical pActivity 5.71) -> ERSENTILIDE
ADRB2 (biochemical pActivity 4.54); HTR1A (biochemical pActivity 6.5); ADRB1 (biochemical pActivity 5.1) -> PD076352
ADRB2 (biochemical pActivity 4.57); ADRB1 (antagonist; biochemical pActivity 6.8; cellular pActivity 6.82; drug target) -> ESMOLOL
ADRB2 (biochemical pActivity 4.8; cellular pActivity 6.0) -> PD133291
ADRB2 (biochemical pActivity 4.99; cellular pActivity 6.9) -> (S,R)-(+)-fenoterol
ADRB2 (biochemical pActivity 5.16; cellular pActivity 6.36) -> ZILPATEROL
ADRB2 (biochemical pActivity 5.28; cellular pActivity 7.59); ADRB1 (biochemical pActivity 4.48) -> PD133292
ADRB2 (biochemical pActivity 5.43; cellular pActivity 7.48); ADRB1 (biochemical pActivity 4.72) -> (R,S)-(-)-fenoterol
ADRB2 (biochemical pActivity 5.47; cellular pActivity 7.1); ADRB1 (cellular pActivity 7.22); ADRB3 (cellular pActivity 8.1) -> WAY 174231
ADRB2 (biochemical pActivity 5.71; cellular pActivity 7.58); ADRB1 (biochemical pActivity 4.51) -> PD133293
ADRB2 (biochemical pActivity 5.77); ADRA2A (biochemical pActivity 7.46); ADRA2B (biochemical pActivity 7.47) -> PD183370
ADRB2 (biochemical pActivity 5.86) -> WAY-323975
ADRB2 (biochemical pActivity 5.88) -> NIFENALOL
